GPRC5A
Homo sapiens, miEAA, miRTarBase mature

microRNAs (119):
hsa-miR-362-5p hsa-miR-4652-5p hsa-miR-424-5p hsa-miR-194-3p hsa-miR-148a-3p hsa-miR-3140-5p hsa-miR-5194 hsa-miR-497-5p hsa-miR-30a-3p hsa-miR-3657 hsa-miR-1233-5p hsa-miR-7106-5p hsa-miR-940 hsa-miR-3689c hsa-miR-152-3p hsa-miR-6782-5p hsa-miR-130a-3p hsa-miR-372-5p hsa-miR-6746-5p hsa-miR-107 hsa-miR-6802-5p hsa-miR-4696 hsa-miR-4649-3p hsa-miR-222-5p hsa-miR-3664-3p
hsa-miR-1304-5p hsa-miR-195-5p hsa-miR-4468 hsa-miR-30e-3p hsa-miR-4530 hsa-miR-6780a-5p hsa-miR-363-5p hsa-miR-8071 hsa-miR-631 hsa-miR-4519 hsa-miR-6779-5p hsa-miR-500b-5p hsa-miR-4669 hsa-miR-4433a-3p hsa-miR-4768-3p hsa-miR-105-5p hsa-miR-4779 hsa-miR-4793-5p hsa-miR-466 hsa-miR-6865-5p hsa-miR-1827 hsa-miR-3666 hsa-miR-6738-5p hsa-miR-6838-5p hsa-miR-338-3p
hsa-miR-3689b-3p hsa-miR-30a-5p hsa-miR-6799-5p hsa-miR-542-3p hsa-miR-4257 hsa-miR-6862-5p hsa-miR-6893-5p hsa-miR-212-5p hsa-miR-4534 hsa-miR-4722-5p hsa-miR-3679-3p hsa-miR-6810-5p hsa-miR-4499 hsa-miR-5586-5p hsa-miR-765 hsa-miR-34b-3p hsa-miR-301b-3p hsa-miR-767-3p hsa-miR-30b-3p hsa-miR-6815-5p hsa-miR-6857-3p hsa-miR-301a-3p hsa-miR-6765-5p hsa-miR-8485 hsa-miR-6778-5p
hsa-miR-5197-3p hsa-miR-6880-5p hsa-miR-511-3p hsa-miR-7847-3p hsa-miR-4295 hsa-miR-3689a-3p hsa-miR-6894-5p hsa-miR-15a-5p hsa-miR-4253 hsa-miR-3191-3p hsa-miR-6883-5p hsa-miR-1252-3p hsa-miR-148b-3p hsa-miR-3150b-3p hsa-miR-1273h-5p hsa-miR-16-5p hsa-miR-3144-5p hsa-miR-103a-3p hsa-miR-6758-5p hsa-miR-3661 hsa-miR-6847-5p hsa-miR-3165 hsa-miR-15b-5p hsa-miR-7154-3p hsa-miR-149-3p
hsa-miR-7853-5p hsa-miR-6734-3p hsa-miR-1237-3p hsa-miR-6856-5p hsa-miR-6808-5p hsa-miR-26b-5p hsa-miR-3189-3p hsa-miR-4728-5p hsa-miR-30d-3p hsa-miR-1914-3p hsa-miR-130b-3p hsa-miR-3667-3p hsa-miR-3942-3p hsa-miR-4784 hsa-miR-454-3p hsa-miR-6785-5p hsa-miR-766-5p hsa-miR-3622b-5p hsa-miR-7158-5p
